Organism: Xenopus tropicalis
Source: Alliance of Genome Resources disease annotations
Evidence codes: IEA electronic annotation

Associated genes (2):
- atg16l1 (autophagy related 16 like 1): implicated via orthology, IEA based on ATG16L1 (Hsa), Atg16 (Dme), Atg16l1 (Mmu)
- atg16l2 (autophagy related 16 like 2): implicated via orthology, IEA based on Atg16 (Dme)

Disease: inflammatory bowel disease 10
An inflammatory bowel disease that has material basis in variation in the ATG16L1 gene on chromosome 2q37.
Identifier: DOID:0110885
Synonyms: ATG16L1-RELATED CONDITION; IBD10; inflammatory bowel disease (Crohn disease) 10
Parent terms: is a monogenic disease; is a inflammatory bowel disease
